Organism: Homo sapiens
Source: Gene Ontology annotations
Aspect: biological process
Evidence codes: IBA biological aspect of ancestor; IEA electronic annotation; IMP mutant phenotype; ISS sequence or structural similarity; NAS non-traceable author statement; TAS traceable author statement

Genes annotated directly (20):
- ACE2 (angiotensin converting enzyme 2): involved in, NAS PMID:30102747; NAS PMID:32225176
- CHP1 (calcineurin like EF-hand protein 1): involved in, ISS
- DCSTAMP (dendrocyte expressed seven transmembrane protein): involved in, ISS; IEA
- DPP4 (dipeptidyl peptidase 4): involved in, NAS PMID:23831647; NAS PMID:32203189
- GCA (grancalcin): involved in, TAS PMID:1530588
- HACE1 (HECT domain and ankyrin repeat containing E3 ubiquitin protein ligase 1): involved in, IMP PMID:21988917; IBA
- HUWE1 (HECT, UBA and WWE domain containing E3 ubiquitin protein ligase 1): involved in, IBA
- NAPA (NSF attachment protein alpha): involved in, TAS PMID:8455721
- NAPG (NSF attachment protein gamma): involved in, TAS PMID:8455721
- OTOF (otoferlin): involved in, TAS PMID:10192385
- RAB5A (RAB5A, member RAS oncogene family): involved in, ISS
- RABEP1 (rabaptin, RAB GTPase binding effector protein 1): involved in, TAS PMID:8521472
- RABIF (RAB interacting factor): involved in, TAS PMID:9441742
- RIMS1: involved in, NAS PMID:11438518
- SNAP29 (synaptosome associated protein 29): involved in, TAS PMID:10839363
- USO1 (USO1 vesicle transport factor): involved in, IBA
- VAMP2: involved in, ISS
- VAMP3: involved in, TAS PMID:9885218
- VAPA (VAMP associated protein A): involved in, TAS PMID:9657962
- VPS33B (VPS33B late endosome and lysosome associated): involved in, IMP PMID:15052268

Genes annotated directly: involved in, IEA (9):
ANXA7, BET1L, OPA1, SEC22A, STX18, STX3, USE1, VAMP4, VTI1A

Further genes annotated to more specific terms (104):
- ANKFY1 (ankyrin repeat and FYVE domain containing 1)
- ARL8B (ARF like GTPase 8B)
- ATL1 (atlastin GTPase 1)
- ATL2 (atlastin GTPase 2)
- ATL3 (atlastin GTPase 3)
- ATP13A2 (ATPase cation transporting 13A2)
- BET1
- BNIP1 (BCL2 interacting protein 1)
- C9orf72 (C9orf72-SMCR8 complex subunit)
- CAV2 (caveolin 2)
- CHMP1A (charged multivesicular body protein 1A)
- CHMP1B (charged multivesicular body protein 1B)
- CHMP2A (charged multivesicular body protein 2A)
- CHMP2B (charged multivesicular body protein 2B)
- CHMP3 (charged multivesicular body protein 3)
- CHMP4A (charged multivesicular body protein 4A)
- CHMP4B (charged multivesicular body protein 4B)
- CHMP4C (charged multivesicular body protein 4C)
- CHMP5 (charged multivesicular body protein 5)
- CHMP6 (charged multivesicular body protein 6)
- CHMP7 (charged multivesicular body protein 7)
- CLN3 (CLN3 lysosomal/endosomal transmembrane protein, battenin)
- CLTRN (collectrin, amino acid transport regulator)
- CTSL (cathepsin L)
- EEA1 (early endosome antigen 1)
- EPG5 (ectopic P-granules 5 autophagy tethering factor)
- FER1L5 (fer-1 like family member 5)
- GAS6 (growth arrest specific 6)
- GOSR1 (golgi SNAP receptor complex member 1)
- GOSR2 (golgi SNAP receptor complex member 2)
- MYH10 (myosin heavy chain 10)
- MYH9 (myosin heavy chain 9)
- NECTIN2 (nectin cell adhesion molecule 2)
- NKD2 (NKD inhibitor of Wnt signaling pathway 2)
- NSF (N-ethylmaleimide sensitive factor, vesicle fusing ATPase)
- PIKFYVE (phosphoinositide kinase, FYVE-type zinc finger containing)
- PIP4K2A (phosphatidylinositol-5-phosphate 4-kinase type 2 alpha)
- PIP4K2B (phosphatidylinositol-5-phosphate 4-kinase type 2 beta)
- PLA2G5 (phospholipase A2 group V)
- PLEKHM1 (pleckstrin homology and RUN domain containing M1)
- PRRT2 (proline rich transmembrane protein 2)
- RAB14 (RAB14, member RAS oncogene family)
- RAB20 (RAB20, member RAS oncogene family)
- RAB2A (RAB2A, member RAS oncogene family)
- RAB34 (RAB34, member RAS oncogene family)
- RAB39A (RAB39A, member RAS oncogene family)
- RAB4B (RAB4B, member RAS oncogene family)
- RAB7A (RAB7A, member RAS oncogene family)
- RAB7B (RAB7B, member RAS oncogene family)
- RAB8A (RAB8A, member RAS oncogene family)
- RUBCNL (rubicon like autophagy enhancer)
- RUFY1 (RUN and FYVE domain containing 1)
- RUFY4 (RUN and FYVE domain containing 4)
- SAMD9 (sterile alpha motif domain containing 9)
- SEC22B (SEC22 homolog B, vesicle trafficking protein)
- SNAP23 (synaptosome associated protein 23)
- SNAP25 (synaptosome associated protein 25)
- SNAP47 (synaptosome associated protein 47)
- SNCA (synuclein alpha)
- SOX30 (SRY-box transcription factor 30)
- STX10 (syntaxin 10)
- STX11 (syntaxin 11)
- STX12 (syntaxin 12)
- STX16 (syntaxin 16)
- STX17 (syntaxin 17)
- STX19 (syntaxin 19)
- STX1A (syntaxin 1A)
- STX1B (syntaxin 1B)
- STX2 (syntaxin 2)
- STX4 (syntaxin 4)
- STX5 (syntaxin 5)
- STX6 (syntaxin 6)
- STX7 (syntaxin 7)
- STX8 (syntaxin 8)
- STXBP1 (syntaxin binding protein 1)
- STXBP2 (syntaxin binding protein 2)
- STXBP6 (syntaxin binding protein 6)
- SYT1 (synaptotagmin 1)
- SYT11 (synaptotagmin 11)
- SYT4 (synaptotagmin 4)
- SYT7 (synaptotagmin 7)
- TGFBRAP1 (transforming growth factor beta receptor associated protein 1)
- TLK1 (tousled like kinase 1)
- TMEM175 (transmembrane protein 175)
- TOM1
- TSNARE1 (t-SNARE domain containing 1)
- VAMP1
- VAMP7
- VAMP8
- VCPIP1 (valosin containing protein interacting protein 1)
- VIPAS39 (VPS33B interacting protein, apical-basolateral polarity regulator, spe-39 homolog)
- VPS11 (VPS11 core subunit of CORVET and HOPS complexes)
- VPS16 (VPS16 core subunit of CORVET and HOPS complexes)
- VPS18 (VPS18 core subunit of CORVET and HOPS complexes)
- VPS33A (VPS33A core subunit of CORVET and HOPS complexes)
- VPS39 (VPS39 subunit of HOPS complex)
- VPS41 (VPS41 subunit of HOPS complex)
- VPS4A (vacuolar protein sorting 4 homolog A)
- VPS8 (VPS8 subunit of CORVET complex)
- VTI1B (vesicle transport through interaction with t-SNAREs 1B)
- YIPF4 (Yip1 domain family member 4)
- YIPF5 (Yip1 domain family member 5)
- YIPF7 (Yip1 domain family member 7)
- YKT6 (YKT6 vesicular SNARE protein)

GO term: membrane fusion
The membrane organization process that joins two lipid bilayers to form a single membrane.
Identifier: GO:0061025
Synonyms: cellular membrane fusion
Parent terms: is a membrane organization
Child terms with annotated genes: membrane fusion involved in acrosome reaction (1); fusion of virus membrane with host plasma membrane (3); organelle membrane fusion (108)
